Relations of Homo sapiens RNF125 in MSigDB transcription factor motif sets, through Pathway Commons

RNF125 has its expression controlled by MAX; MYC; PAX4; ZBTB14.